# dorsal fin morphogenesis

Organism: Danio rerio
Source: ZFIN single-gene phenotypes, by affected structure or process
Aspect: biological process

The process in which the anatomical structures of the dorsal fin are generated and organized. A dorsal fin is an unpaired medial fin on the dorsal aspect of fish that provides lateral stability while swimming. Generally fish have one or two dorsal fins.

Genes whose perturbation gives this phenotype (1):
- akt2 (AKT serine/threonine kinase 2): (process quality) akt2<ihb505/ihb505> ZDB-PUB-170131-5; (process quality) akt2<ihb504/ihb504> ZDB-PUB-170131-5

Identifier: GO:0035142
Parent terms: is a medial fin morphogenesis; part of dorsal fin development
